Organism: Sus scrofa
Source: Gene Ontology annotations
Aspect: biological process
Further genes annotated only to more specific terms: 373
Evidence codes: IEA electronic annotation

Genes annotated directly: involved in, IEA (11):
A0A286ZWZ6, ADGRG1, DLL4, EFNB2, LRP6, MMP2, NOTCH3, PROX1, PROX2, TCAP, ZFPM1

GO term: anatomical structure formation involved in morphogenesis
The developmental process pertaining to the initial formation of an anatomical structure from unspecified parts. This process begins with the specific processes that contribute to the appearance of the discrete structure and ends when the structural rudiment is recognizable. An anatomical structure is any biological entity that occupies space and is distinguished from its surroundings. Anatomical structures can be macroscopic such as a carpel, or microscopic such as an acrosome.
Identifier: GO:0048646
Synonyms: formation of an anatomical structure involved in morphogenesis
Parent terms: is a developmental process; part of anatomical structure morphogenesis
Child terms with annotated genes: angiogenesis (128); formation of primary germ layer (53); somitogenesis (13); blastocyst formation (7); neural fold formation (1); lymphangiogenesis (6); germinal center formation (3); heart valve formation (9); cardiac chamber formation (8); endocardial cushion formation (10); cellularization (1); retina layer formation (10); cellular component assembly involved in morphogenesis (68); notochord formation (1); neural crest formation (10); prechordal plate formation (1); neural fold elevation formation (1); central nervous system formation (2); hindbrain formation (1); cerebellum formation (1); cranial nerve formation (7); cerebellar granular layer formation (2); cerebellar molecular layer formation (1); cerebellar Purkinje cell layer formation (3); cerebellar cortex formation (6); layer formation in cerebral cortex (1); platelet formation (11); otolith formation (2); tube formation (31); adrenal cortex formation (1); animal organ formation (10); formation of anatomical boundary (1); Spemann organizer formation (2); limb bud formation (5); endocardium formation (1); trabecula formation (5); ectodermal placode formation (2); embryonic camera-type eye formation (5); renal vesicle formation (2); renal capsule formation (1); primitive streak formation (2); amelogenesis (12); dentinogenesis (1); morula formation (1)
